microRNA set: Dusp8
Species: Mus musculus
Database: miEAA, miRTarBase mature

microRNAs (9):
- mmu-miR-129-5p
- mmu-miR-1298-5p
- mmu-miR-1954
- mmu-miR-223-3p
- mmu-miR-296-3p
- mmu-miR-3095-3p
- mmu-miR-335-3p
- mmu-miR-5101
- mmu-miR-544-3p
